metallocarboxypeptidase activity (GO:0004181)
Danio rerio, FishEnrichr library GO Molecular Function 2018

Set type: genes annotated to a Gene Ontology molecular function

Genes (21):
aebp1a, agbl2, agbl5, agtpbp1, cpa1, cpa2, cpa4, cpa5, cpa6, cpb1, cpb2, cpda, cpdb, cpe, cpm, cpn1, cpo, cpxm1a, cpxm1b, cpz, si:ch1073-459j12
